GO term: positive regulation of lipid storage
Species: Drosophila melanogaster
Database: Gene Ontology annotations
Description: Any process that increases the rate, frequency or extent of lipid storage. Lipid storage is the accumulation and maintenance in cells or tissues of lipids, compounds soluble in organic solvents but insoluble or sparingly soluble in aqueous solvents. Lipid reserves can be accumulated during early developmental stages for mobilization and utilization at later stages of development.
Identifier: GO:0010884
Parent terms: is a regulation of lipid storage; is a positive regulation of cellular process; is a positive regulation of lipid localization
Regulates: positively regulates lipid storage
Child terms with annotated genes: positive regulation of triglyceride storage (3)
Aspect: biological process
Evidence codes: IDA direct assay; IGI genetic interaction; IMP mutant phenotype

Genes annotated directly (10):
- Pi3K21B (Pi3K21B): involved in, IMP PMID:11832249
- upd2 (unpaired 2): involved in, IMP PMID:29017032
- Akt (Akt kinase): involved in, IGI with Pten PMID:17079271; IMP PMID:18827008
- FarO (Fatty acyl-CoA reductase in oenocytes): involved in, IMP PMID:27500738
- InR (Insulin-like receptor): involved in, IMP PMID:11832249; IMP PMID:19822665
- Pi3K92E (Phosphatidylinositol 3-kinase 92E): involved in, IMP PMID:11832249; IMP PMID:27500738
- bmm (brummer): involved in, IDA PMID:19067489
- Grasp65 (Grasp65): involved in, IMP PMID:29017032
- elm (ethanol sensitive with low memory): acts upstream of, IMP PMID:30846317
- spidey (spidey): involved in, IMP PMID:27500738

Further genes annotated to more specific terms (3):
Acsl, Lsd-1, Lsd-2
